Organism: Macaca mulatta
Source: Gene Ontology annotations
Aspect: molecular function
Evidence codes: IEA electronic annotation

Genes annotated directly (2):
- LRRK2 (leucine rich repeat kinase 2): enables, IEA
- HDAC6 (histone deacetylase 6): enables, IEA

GO term: peroxidase inhibitor activity
Binds to and stops, prevents or reduces the activity of peroxidase.
Identifier: GO:0036479
Parent terms: is a enzyme inhibitor activity
